Organism: Homo sapiens
Source: Enrichr library GeDiPNet 2023
Set type: genes associated with a disease
Resource: http://gedipnet.bicnirrh.res.in/

Genes (10):
- NKX2-5 (NK2 homeobox 5)
- TBX1 (T-box transcription factor 1)
- GDF1 (growth differentiation factor 1)
- ZFPM2 (zinc finger protein, FOG family member 2)
- KCNJ4 (potassium inwardly rectifying channel subfamily J member 4)
- SLC38A3 (solute carrier family 38 member 3)
- GATA6 (GATA binding protein 6)
- LINC02570 (long independently transcribed non-coding RNA 2570)
- SLC22A10 (solute carrier family 22 member 10 (gene/pseudogene))
- NKX2-6 (NK2 homeobox 6)

Gene set: Conotruncal Heart Defect
